CERCAM (Homo sapiens): relations recorded in curated interaction databases

CERCAM interacts with ABHD5 (IntAct/BioGRID) [PMID 32296183]; ADAMTS4 (BioGRID) [PMID 33961781]; APEX1 (BioGRID) [PMID 28986522]; ATG9A (IntAct/BioGRID) [PMID 32296183]; BAG5 (BioGRID) [PMID 33961781]; C1QB (BioGRID) [PMID 33961781]; CA10 (BioGRID) [PMID 33961781]; CBLN4 (BioGRID) [PMID 33961781]; CCT2 (BioGRID) [PMID 33961781]; CCT3 (BioGRID) [PMID 33961781]; CCT4 (BioGRID) [PMID 33961781]; CCT5 (BioGRID) [PMID 33961781]; CCT6A (BioGRID) [PMID 33961781]; CCT6B (BioGRID) [PMID 33961781]; CCT7 (BioGRID) [PMID 33961781]; CCT8 (BioGRID) [PMID 33961781]; CD14 (BioGRID) [PMID 33961781]; CDC23 (IntAct/BioGRID) [PMID 32296183]; CDHR4 (BioGRID) [PMID 33961781]; CEACAM8 (BioGRID) [PMID 33961781]; CFC1 (BioGRID) [PMID 33961781]; CREB5 (IntAct/BioGRID) [PMID 32296183]; CYSRT1 (IntAct/BioGRID) [PMID 32296183]; DEFB109B (BioGRID) [PMID 33961781]; DEFB135 (BioGRID) [PMID 33961781].
CERCAM interacts with DHFR2 (BioGRID) [PMID 33961781]; DHH (BioGRID) [PMID 33961781]; DKKL1 (IntAct/BioGRID) [PMID 28514442, 33961781]; DNAJB9 (BioGRID) [PMID 33961781]; DNASE2B (IntAct/BioGRID) [PMID 26186194, 28514442]; DSCR9 (IntAct) [PMID 35914814]; EDDM3A (BioGRID) [PMID 33961781]; EDN3 (BioGRID) [PMID 33961781]; ELSPBP1 (BioGRID) [PMID 33961781]; FANCL (IntAct/BioGRID) [PMID 32296183]; FBXO6 (BioGRID) [PMID 22268729, 32409323]; FKBP7 (IntAct/BioGRID) [PMID 32296183]; FNDC11 (IntAct/BioGRID) [PMID 32296183]; GEMIN4 (IntAct/BioGRID) [PMID 32296183]; GGH (IntAct/BioGRID) [PMID 26186194, 28514442, 33961781]; GLRX3 (IntAct/BioGRID) [PMID 32296183]; GOPC (IntAct/BioGRID) [PMID 25416956, 31515488]; GPIHBP1 (BioGRID) [PMID 33961781]; GXYLT1 (BioGRID) [PMID 33961781]; HOXA1 (IntAct/BioGRID) [PMID 32296183]; HSPA8 (BioGRID) [PMID 33961781]; IDS (IntAct/BioGRID) [PMID 26186194, 28514442, 33961781]; IL5RA (BioGRID) [PMID 33961781]; INSL5 (IntAct/BioGRID) [PMID 28514442, 33961781]; ISLR (IntAct/BioGRID) [PMID 28514442, 33961781].
CERCAM interacts with KLHL38 (IntAct/BioGRID) [PMID 32296183]; KLK15 (BioGRID) [PMID 33961781]; KLK2 (BioGRID) [PMID 33961781]; KLK5 (IntAct/BioGRID) [PMID 26186194, 28514442]; KRTAP15-1 (IntAct/BioGRID) [PMID 32296183]; KRTAP26-1 (IntAct/BioGRID) [PMID 32296183]; KRTAP3-3 (IntAct/BioGRID) [PMID 32296183]; KRTAP6-2 (IntAct/BioGRID) [PMID 32296183]; KRTAP8-1 (IntAct/BioGRID) [PMID 32296183]; KRTAP9-3 (IntAct/BioGRID) [PMID 32296183]; LASP1 (IntAct/BioGRID) [PMID 32296183]; LCN6 (BioGRID) [PMID 33961781]; LCOR (IntAct) [PMID 35914814]; LIPG (BioGRID) [PMID 33961781]; LIPH (IntAct/BioGRID) [PMID 26186194, 28514442, 33961781]; LY6H (BioGRID) [PMID 33961781]; LY86 (BioGRID) [PMID 33961781]; LYZL1 (IntAct/BioGRID) [PMID 28514442, 33961781]; LYZL2 (IntAct/BioGRID) [PMID 28514442, 33961781]; MAGED1 (IntAct/BioGRID) [PMID 32296183]; MFAP4 (BioGRID) [PMID 33961781]; MKRN3 (IntAct/BioGRID) [PMID 32296183]; MUC20 (IntAct/BioGRID) [PMID 28514442]; NAAA (BioGRID) [PMID 33961781]; NMS (BioGRID) [PMID 33961781].
CERCAM interacts with NXPH3 (BioGRID) [PMID 33961781]; OS9 (IntAct/BioGRID) [PMID 23097496, 28514442, 33961781]; OTX1 (IntAct/BioGRID) [PMID 32296183]; P4HA3 (IntAct/BioGRID) [PMID 32296183]; PDGFRA (BioGRID) [PMID 33961781]; PI15 (BioGRID) [PMID 33961781]; PLAUR (BioGRID) [PMID 26186194]; POGZ (IntAct/BioGRID) [PMID 32296183]; POU4F2 (IntAct/BioGRID) [PMID 32296183]; PRG2 (BioGRID) [PMID 33961781]; PSCA (BioGRID) [PMID 33961781]; PTPRK (IntAct/BioGRID) [PMID 26186194, 28514442, 33961781]; RBM11 (IntAct) [PMID 35914814]; RHOXF2 (IntAct/BioGRID) [PMID 32296183]; RLN1 (BioGRID) [PMID 33961781]; RUNX1 (IntAct) [PMID 35914814]; SCGB1D1 (IntAct/BioGRID) [PMID 28514442, 33961781]; SCGB1D4 (IntAct/BioGRID) [PMID 28514442]; SCGB2A1 (BioGRID) [PMID 33961781]; SCGB2A2 (BioGRID) [PMID 33961781]; SDF2L1 (BioGRID) [PMID 33961781]; SFT2D1 (IntAct/BioGRID) [PMID 32296183]; SIRPD (BioGRID) [PMID 33961781]; SLAMF1 (IntAct/BioGRID) [PMID 28514442]; SOHLH1 (IntAct/BioGRID) [PMID 32296183].
CERCAM interacts with SPINK4 (IntAct/BioGRID) [PMID 28514442, 33961781]; SPX (BioGRID) [PMID 33961781]; SUSD4 (IntAct/BioGRID) [PMID 26186194, 28514442, 33961781]; TAFAZZIN (IntAct/BioGRID) [PMID 26186194, 28514442, 33961781]; TCP1 (BioGRID) [PMID 33961781]; TENT5B (IntAct/BioGRID) [PMID 32296183]; TGOLN2 (BioGRID) [PMID 35696571]; TM2D3 (BioGRID) [PMID 33961781]; TMEM106B (BioGRID) [PMID 33545068]; TMEM25 (IntAct/BioGRID) [PMID 26186194, 28514442, 33961781]; TMEM87A (BioGRID) [PMID 33961781]; UBL5 (IntAct/BioGRID) [PMID 32296183]; UQCC1 (BioGRID) [PMID 33961781]; VENTX (IntAct/BioGRID) [PMID 32296183]; VGLL3 (IntAct/BioGRID) [PMID 32296183]; ZDHHC15 (IntAct/BioGRID) [PMID 32296183].